Organism: Homo sapiens
Source: DSigDB
Evidence: approved drug, PubChem bioassay activity

Targets (10):
- CYP2D6 (cytochrome P450 family 2 subfamily D member 6 (gene/pseudogene)): Potency 0.1259 uM
- HTR2B (5-hydroxytryptamine receptor 2B): IC50 2.098 uM
- HTR2C (5-hydroxytryptamine receptor 2C): IC50 1.453 uM
- ADRA2A (adrenoceptor alpha 2A): IC50 0.134 uM
- HTR2A (5-hydroxytryptamine receptor 2A): IC50 3.014 uM
- ADRA2C (adrenoceptor alpha 2C): IC50 6.447 uM
- CYP2C19 (cytochrome P450 family 2 subfamily C member 19): Potency 0.2512 uM
- CYP3A4 (cytochrome P450 family 3 subfamily A member 4): Potency 12.5893 uM
- ADRA2B (adrenoceptor alpha 2B): IC50 0.249 uM
- NISCH (nischarin): Ki 0.01901 uM

Compound: GUANFACINE
